regulated exocytosis
Sus scrofa, Gene Ontology annotations

A process of exocytosis in which soluble proteins and other substances are initially stored in secretory vesicles for later release. It is found mainly in cells that are specialized for secreting products such as hormones, neurotransmitters, or digestive enzymes rapidly on demand.

Identifier: GO:0045055
Synonyms: regulated secretory pathway
Parent terms: is a exocytosis
Child terms with annotated genes: platelet degranulation (5); synaptic vesicle exocytosis (37); calcium-ion regulated exocytosis (19); leukocyte degranulation (17)
Aspect: biological process
Evidence codes: IBA biological aspect of ancestor; IEA electronic annotation

Genes annotated directly (3):
- RAB11FIP2 (RAB11 family interacting protein 2): involved in, IBA; IEA
- TMEM79 (transmembrane protein 79): involved in, IBA; IEA
- SYNGR3 (synaptogyrin 3): involved in, IBA; IEA

Genes annotated directly: involved in, IEA (6):
- ABCA12 (ATP binding cassette subfamily A member 12)
- CRHBP (corticotropin releasing hormone binding protein)
- MYH9 (myosin heavy chain 9)
- RAB26 (RAB26, member RAS oncogene family)
- RAB3A (RAB3A, member RAS oncogene family)
- TMED10 (transmembrane p24 trafficking protein 10)

Genes annotated directly: involved in, IBA (6):
SYNGR2 SYNGR1 SYNGR4 RAB11FIP5 RAB11B RAB11FIP1

Further genes annotated to more specific terms (61):
- PLEK (pleckstrin)
- SV2A (synaptic vesicle glycoprotein 2A)
- VAMP8 (vesicle associated membrane protein 8)
- STXBP3 (syntaxin binding protein 3)
- SYT8 (synaptotagmin 8)
- TSPAN18 (tetraspanin 18)
- RIMS3 (regulating synaptic membrane exocytosis 3)
- RAB44 (RAB44, member RAS oncogene family)
- CCL3L1 (chemokine (C-C motif) ligand 3-like 1)
- NAPA (NSF attachment protein alpha)
- EFR3A (EFR3 homolog A)
- RIMS1 (regulating synaptic membrane exocytosis 1)
- CADPS2 (calcium dependent secretion activator 2)
- GPR15LG (G protein-coupled receptor 15 ligand)
- SYT2 (synaptotagmin 2)
- SNCA (synuclein alpha)
- SYT4 (synaptotagmin 4)
- VAMP7 (vesicle associated membrane protein 7)
- DOC2A (double C2 domain alpha)
- STXBP1 (syntaxin binding protein 1)
- CPLX3 (complexin 3)
- CORO1A (coronin 1A)
- SYN2 (synapsin II)
- FCER1A (Fc epsilon receptor Ia)
- SYT9 (synaptotagmin 9)
- CPLX1 (complexin 1)
- CADPS (calcium dependent secretion activator)
- KIT (KIT proto-oncogene, receptor tyrosine kinase)
- SYT13 (synaptotagmin 13)
- SYT7 (synaptotagmin 7)
- DOC2G (double C2 domain gamma)
- FCER1G (Fc epsilon receptor Ig)
- SCN11A (sodium voltage-gated channel alpha subunit 11)
- STXBP2 (syntaxin binding protein 2)
- STX11 (syntaxin 11)
- UNC13C (unc-13 homolog C)
- SNAP29 (synaptosome associated protein 29)
- SYT1 (synaptotagmin 1)
- SLC18A2 (solute carrier family 18 member A2)
- SNAPIN (SNAP associated protein)
- CHGA (chromogranin A)
- F1SP87
- SNAP25 (synaptosome associated protein 25)
- TPH1 (tryptophan hydroxylase 1)
- DOC2B (double C2 domain beta)
- PPP3CB (protein phosphatase 3 catalytic subunit beta)
- CPLX4 (complexin 4)
- UNC13A (unc-13 homolog A)
- SNAP23 (synaptosome associated protein 23)
- PRRT2 (proline rich transmembrane protein 2)
- ZP4 (zona pellucida glycoprotein 4)
- RPH3A (rabphilin 3A)
- SYK (spleen associated tyrosine kinase)
- GNAQ (G protein subunit alpha q)
- GRP (gastrin releasing peptide)
- SYT5 (synaptotagmin 5)
- OTOF (otoferlin)
- CLNK (cytokine dependent hematopoietic cell linker)
- STX2 (syntaxin 2)
- SDF4 (stromal cell derived factor 4)
- CPLX2 (complexin 2)
